Relations of Homo sapiens H2BC17 in curated interaction databases, through Pathway Commons

H2BC17 interacts with ADARB1 (BioGRID) [PMID 32433965]; AIRE (BioGRID) [PMID 20085707]; AKT1 (BioGRID) [PMID 36736316]; AKT2 (BioGRID) [PMID 36736316]; ANP32E (BioGRID) [PMID 33961781]; APEX1 (BioGRID) [PMID 34079125]; ARHGAP24 (BioGRID) [PMID 36168627]; ARL6IP5 (BioGRID) [PMID 33961781]; ARRB1 (IntAct/BioGRID) [PMID 17620599]; ARRB2 (IntAct/BioGRID) [PMID 17620599]; ASXL2 (BioGRID) [PMID 24981860]; BRD1 (BioGRID) [PMID 24981860]; BRPF1 (BioGRID) [PMID 24981860]; BRPF3 (BioGRID) [PMID 24981860]; BTF3 (BioGRID) [PMID 33644029]; C3 (BioGRID) [PMID 24981860]; CACUL1 (BioGRID) [PMID 33961781]; CD81 (BioGRID) [PMID 23463506]; CENPA (BioGRID) [PMID 34079125]; E2F1 (BIND) [PMID 12808131]; EPB41L5 (IntAct/BioGRID) [PMID 28514442, 33961781]; ESR2 (BioGRID) [PMID 29509190]; FGFBP1 (BioGRID) [PMID 33961781]; FUBP1 (BioGRID) [PMID 22863883]; GDI1 (BioGRID) [PMID 22863883].
H2BC17 interacts with GOLGA2 (BioGRID) [PMID 34079125]; H1-7 (BioGRID) [PMID 33961781]; H2AC11 (BioGRID) [PMID 33961781]; H2AC13 (BioGRID) [PMID 33961781]; H2AC15 (BioGRID) [PMID 33961781]; H2AC16 (BioGRID) [PMID 33961781]; H2AC17 (BioGRID) [PMID 33961781]; H2AC20 (BioGRID) [PMID 33961781]; H2AC4 (BioGRID) [PMID 27248496, 33961781]; H2AC8 (BioGRID) [PMID 27248496, 33961781]; H2AJ (BioGRID) [PMID 33961781]; H2AX (IntAct/BioGRID) [PMID 28514442, 33961781]; H2AZ1 (BioGRID) [PMID 33961781]; H2BC10 (BioGRID) [PMID 34079125]; H2BC3 (BioGRID) [PMID 27248496]; H2BC4 (BioGRID) [PMID 34079125]; H2BC6 (BioGRID) [PMID 34079125]; H2BC7 (BioGRID) [PMID 34079125]; H2BC8 (BioGRID) [PMID 34079125]; H4C1 (BioGRID) [PMID 27248496, 33961781]; H4C11 (BioGRID) [PMID 27248496, 33961781]; H4C12 (BioGRID) [PMID 27248496, 33961781]; H4C13 (BioGRID) [PMID 27248496, 33961781]; H4C14 (BioGRID) [PMID 27248496, 33961781]; H4C15 (BioGRID) [PMID 27248496, 33961781].
H2BC17 interacts with H4C16 (BioGRID) [PMID 27248496, 33961781]; H4C2 (BioGRID) [PMID 27248496, 33961781]; H4C3 (BioGRID) [PMID 27248496, 33961781]; H4C4 (BioGRID) [PMID 27248496, 33961781]; H4C5 (BioGRID) [PMID 27248496, 33961781]; H4C6 (BioGRID) [PMID 27248496, 33961781]; H4C8 (BioGRID) [PMID 27248496, 33961781]; H4C9 (BioGRID) [PMID 27248496, 33961781]; HEXA (BioGRID) [PMID 22863883]; HEXIM1 (BioGRID) [PMID 29845934]; HNRNPCL1 (BioGRID) [PMID 33961781]; HRG (BioGRID) [PMID 24981860]; ICAM1 (BioGRID) [PMID 23463506]; IGSF8 (BioGRID) [PMID 23463506]; ING4 (IntAct/BioGRID) [PMID 24981860]; JADE1 (BioGRID) [PMID 24981860]; JADE2 (BioGRID) [PMID 24981860]; JADE3 (BioGRID) [PMID 24981860]; KAT6A (BioGRID) [PMID 24981860]; KAT6B (BioGRID) [PMID 24981860]; KAT7 (BioGRID) [PMID 24981860]; KBTBD4 (BioGRID) [PMID 33417871]; LARP7 (BioGRID) [PMID 29845934]; LGALS1 (BioGRID) [PMID 22863883]; LRRC59 (BioGRID) [PMID 34079125].
H2BC17 interacts with MAP1B (BioGRID) [PMID 35777956]; MAX (BIND) [PMID 12808131]; MCM2 (BioGRID) [PMID 25963833]; MCM5 (BioGRID) [PMID 25963833]; MEAF6 (BioGRID) [PMID 24981860]; MEPCE (BioGRID) [PMID 29845934]; MOV10 (BioGRID) [PMID 22658674]; MYC (BIND) [PMID 12808131]; PARP1 (BioGRID) [PMID 34079125]; PCDHB12 (IntAct/BioGRID) [PMID 32296183]; PIAS1 (BioGRID) [PMID 34537242]; PINK1 (BioGRID) [PMID 31300519]; PLEKHA4 (BioGRID) [PMID 31091453]; POLR1E (BioGRID) [PMID 34079125]; POLR1G (BioGRID) [PMID 34079125]; PRKRA (BioGRID) [PMID 33961781]; PRPF38A (IntAct/BioGRID) [PMID 27173435]; PSMD14 (BioGRID) [PMID 30745168]; RIOK1 (BioGRID) [PMID 21081503]; RPL7A (BioGRID) [PMID 33961781]; RPS6KA3 (IntAct/BioGRID) [PMID 31980649]; SHMT2 (BioGRID) [PMID 22658674]; SIRT6 (BioGRID) [PMID 33961781]; TAF1 (BIND) [PMID 12808131]; TRIM67 (BioGRID) [PMID 36215168].
H2BC17 interacts with USP14 (BioGRID) [PMID 30425250]; VIRMA (BioGRID) [PMID 29507755]; WDR76 (BioGRID) [PMID 27248496]; XPC (IntAct/BioGRID) [PMID 28514442, 33961781]; ZNF330 (BioGRID) [PMID 34079125]; ZNF346 (BioGRID) [PMID 33961781].